Organism: Homo sapiens
Source: Human Phenotype Ontology gene annotations

Genes with this phenotype in their diseases (54):
- BRWD1 (bromodomain and WD repeat domain containing 1): Primary ciliary dyskinesia (ORPHA:244, very rare)
- CCDC39 (coiled-coil domain 39 molecular ruler complex subunit): Primary ciliary dyskinesia (ORPHA:244, very rare)
- CCDC40 (coiled-coil domain 40 molecular ruler complex subunit): Primary ciliary dyskinesia (ORPHA:244, very rare)
- CCNO (cyclin O): Primary ciliary dyskinesia (ORPHA:244, very rare)
- CFAP221 (cilia and flagella associated protein 221): Primary ciliary dyskinesia (ORPHA:244, very rare)
- CFAP298 (cilia and flagella associated protein 298): Primary ciliary dyskinesia (ORPHA:244, very rare)
- CFAP300 (cilia and flagella associated protein 300): Primary ciliary dyskinesia (ORPHA:244, very rare)
- CFAP74 (cilia and flagella associated protein 74): Primary ciliary dyskinesia (ORPHA:244, very rare)
- CIROZ (ciliated left-right organizer protein containing ZP-N domains): visceral heterotaxy 14 (OMIM:621080, 3/16)
- CLXN (calaxin): Primary ciliary dyskinesia (ORPHA:244, very rare)
- DAW1 (dynein assembly factor with WD repeats 1): Primary ciliary dyskinesia (ORPHA:244, very rare)
- DNAAF1 (dynein axonemal assembly factor 1): Primary ciliary dyskinesia (ORPHA:244, very rare)
- DNAAF11 (dynein axonemal assembly factor 11): Primary ciliary dyskinesia (ORPHA:244, very rare)
- DNAAF19 (dynein axonemal assembly factor 19): Primary ciliary dyskinesia (ORPHA:244, very rare)
- DNAAF2 (dynein axonemal assembly factor 2): Primary ciliary dyskinesia (ORPHA:244, very rare)
- DNAAF3 (dynein axonemal assembly factor 3): Primary ciliary dyskinesia (ORPHA:244, very rare)
- DNAAF4 (dynein axonemal assembly factor 4): Primary ciliary dyskinesia (ORPHA:244, very rare)
- DNAAF5 (dynein axonemal assembly factor 5): Primary ciliary dyskinesia (ORPHA:244, very rare)
- DNAAF6 (dynein axonemal assembly factor 6): Primary ciliary dyskinesia (ORPHA:244, very rare)
- DNAH1 (dynein axonemal heavy chain 1): Primary ciliary dyskinesia (ORPHA:244, very rare)
- DNAH11 (dynein axonemal heavy chain 11): Primary ciliary dyskinesia (ORPHA:244, very rare)
- DNAH5 (dynein axonemal heavy chain 5): Primary ciliary dyskinesia (ORPHA:244, very rare)
- DNAH7 (dynein axonemal heavy chain 7): Primary ciliary dyskinesia (ORPHA:244, very rare)
- DNAH9 (dynein axonemal heavy chain 9): Primary ciliary dyskinesia (ORPHA:244, very rare)
- DNAI1 (dynein axonemal intermediate chain 1): Primary ciliary dyskinesia (ORPHA:244, very rare)
- DNAI2 (dynein axonemal intermediate chain 2): Primary ciliary dyskinesia (ORPHA:244, very rare)
- DNAJB13 (DnaJ heat shock protein family (Hsp40) member B13): Primary ciliary dyskinesia (ORPHA:244, very rare)
- DNAL1 (dynein axonemal light chain 1): Primary ciliary dyskinesia (ORPHA:244, very rare)
- DRC1 (dynein regulatory complex subunit 1): Primary ciliary dyskinesia (ORPHA:244, very rare)
- DRC2 (dynein regulatory complex subunit 2): Primary ciliary dyskinesia (ORPHA:244, very rare)
- DRC4 (dynein regulatory complex subunit 4): Primary ciliary dyskinesia (ORPHA:244, very rare)
- FOXJ1 (forkhead box J1): Primary ciliary dyskinesia (ORPHA:244, very rare)
- GAS2L2 (growth arrest specific 2 like 2): Primary ciliary dyskinesia (ORPHA:244, very rare)
- HYDIN (HYDIN axonemal central pair apparatus protein): Primary ciliary dyskinesia (ORPHA:244, very rare)
- LRRC56 (leucine rich repeat containing 56): Primary ciliary dyskinesia (ORPHA:244, very rare)
- MCIDAS (multiciliate differentiation and DNA synthesis associated cell cycle protein): Primary ciliary dyskinesia (ORPHA:244, very rare)
- NEK10 (NIMA related kinase 10): Primary ciliary dyskinesia (ORPHA:244, very rare)
- NME5 (NME/NM23 family member 5): Primary ciliary dyskinesia (ORPHA:244, very rare)
- NME8 (NME/NM23 family member 8): Primary ciliary dyskinesia (ORPHA:244, very rare)
- ODAD1 (outer dynein arm docking complex subunit 1): Primary ciliary dyskinesia (ORPHA:244, very rare)
- ODAD2 (outer dynein arm docking complex subunit 2): Primary ciliary dyskinesia (ORPHA:244, very rare)
- ODAD3 (outer dynein arm docking complex subunit 3): Primary ciliary dyskinesia (ORPHA:244, very rare)
- ODAD4 (outer dynein arm docking complex subunit 4): Primary ciliary dyskinesia (ORPHA:244, very rare)
- OFD1 (OFD1 centriole and centriolar satellite protein): Primary ciliary dyskinesia (ORPHA:244, very rare)
- RPGR (retinitis pigmentosa GTPase regulator): Primary ciliary dyskinesia (ORPHA:244, very rare)
- RSPH1 (radial spoke head component 1): Primary ciliary dyskinesia (ORPHA:244, very rare)
- RSPH3 (radial spoke head 3): Primary ciliary dyskinesia (ORPHA:244, very rare)
- RSPH4A (radial spoke head component 4A): Primary ciliary dyskinesia (ORPHA:244, very rare)
- RSPH9 (radial spoke head component 9): Primary ciliary dyskinesia (ORPHA:244, very rare)
- SPAG1 (sperm associated antigen 1): Primary ciliary dyskinesia (ORPHA:244, very rare)
- SPEF2 (sperm flagellar and cilia associated 2): Primary ciliary dyskinesia (ORPHA:244, very rare)
- STK36 (serine/threonine kinase 36): Primary ciliary dyskinesia (ORPHA:244, very rare)
- TTC12 (tetratricopeptide repeat domain 12): Primary ciliary dyskinesia (ORPHA:244, very rare)
- ZMYND10 (zinc finger MYND-type containing 10): Primary ciliary dyskinesia (ORPHA:244, very rare)

Further genes annotated to more specific terms (6):
CFC1, DAND5, GDF1, NODAL, PKD1L1, ZIC3

Phenotype: Abnormal atrial arrangement
Abnormality of the spatial relationship of the atria to other components of the heart.
Identifier: HP:0011535
Synonyms: Abnormal location of heart atrium
Parent terms: is a Abnormal cardiac atrium morphology; is a Abnormal spatial orientation of the cardiac segments
Child terms with annotated genes: Right atrial isomerism (4); Left atrial isomerism (2); Atrial situs inversus (2); Atrial situs ambiguous (54)
